Compounds and their targets, DGIdb
Organism: Homo sapiens

LFM-A13: BTK (inhibitor; GuideToPharmacology)
COMPOUND 71 [WO2018191577A1]: BTK (inhibitor; GuideToPharmacology)
CGI560: BTK (inhibitor; GuideToPharmacology)
PTD10: BTK (inhibitor; GuideToPharmacology); CRBN (GuideToPharmacology)
SUNVOZERTINIB: BTK (inhibitor; GuideToPharmacology); EGFR (inhibitor; GuideToPharmacology)
RN486: BTK (inhibitor; GuideToPharmacology); SLK (inhibitor; GuideToPharmacology)
BIIB091: BTK (inhibitor; GuideToPharmacology); TIE1 (inhibitor; GuideToPharmacology); BMX (inhibitor; GuideToPharmacology)
REMIBRUTINIB: BTK (inhibitor; GuideToPharmacology, TTD)
BIIB068: BTK (inhibitor; GuideToPharmacology, TTD); JAK2 (inhibitor; GuideToPharmacology); MAP3K19 (inhibitor; GuideToPharmacology)
SPEBRUTINIB: BTK (inhibitor; GuideToPharmacology, TTD, TdgClinicalTrial); YES1 (inhibitor; GuideToPharmacology)
POM2-C-HMBP: BTN3A1 (GuideToPharmacology)
SCHEMBL17766424: BUB1 (TTD)
SCHEMBL16322760: BUB1 (TTD)
SCHEMBL16365841: BUB1 (TTD)
COMPOUND 2-3-2 [PMID: 24900824]: BUB1 (inhibitor; GuideToPharmacology)
COMPOUND 2-1-1 [PMID: 24900824]: BUB1 (inhibitor; GuideToPharmacology)
COMPOUND 2-3-1 [PMID: 24900824]: BUB1 (inhibitor; GuideToPharmacology)
COMPOUND 2-13-1 [PMID: 24900824]: BUB1 (inhibitor; GuideToPharmacology)
BAY-320: BUB1 (inhibitor; GuideToPharmacology)
BAY-524: BUB1 (inhibitor; GuideToPharmacology)
THERAPEUTIC IMMUNE GLOBULIN: C1QA (TEND)
ANX-005: C1S (TTD)
TS01: C1S (TTD)
SHP616: C1S (TTD)
SUTIMLIMAB: C1S (antibody, inhibitor; ChEMBL, GuideToPharmacology, TTD)
COMPOUND 28 [PMID: 16460935]: C1S (inhibitor; GuideToPharmacology)
COMPSTATIN: C3 (DTC)
AMY-101: C3 (inhibitor; ChEMBL)
CASOXIN C: C3AR1 (agonist; GuideToPharmacology)
C3A RECEPTOR AGONIST: C3AR1 (agonist; GuideToPharmacology)
SQ007-5: C3AR1 (agonist; GuideToPharmacology)
WWGKKYRASKLGLAR: C3AR1 (agonist; GuideToPharmacology)
ORYZATENSIN: C3AR1 (agonist; GuideToPharmacology)
FLPLAR: C3AR1 (agonist; GuideToPharmacology)
AC-RHYPLWR: C3AR1 (agonist; GuideToPharmacology)
COMPOUND 21 [PMID: 25259874]: C3AR1 (agonist; GuideToPharmacology)
E7: C3AR1 (agonist; GuideToPharmacology)
[125I]C3A (HUMAN): C3AR1 (agonist; GuideToPharmacology)
COMPOUND 17 [PMID: 24257095]: C3AR1 (agonist; GuideToPharmacology)
ALBUTENSIN A: C3AR1 (agonist; GuideToPharmacology)
